Organism: Homo sapiens
Source: Enrichr library Rare Diseases GeneRIF Gene Lists
Set type: genes associated with a disease
Resource: https://www.ncbi.nlm.nih.gov/gene/about-generif

Genes (13):
- AKT1 (AKT serine/threonine kinase 1)
- ATM (ATM serine/threonine kinase)
- BRCA1 (BRCA1 DNA repair associated)
- BRCA2 (BRCA2 DNA repair associated)
- BRIP1 (BRCA1 interacting DNA helicase 1)
- CDH1 (cadherin 1)
- CHEK2 (checkpoint kinase 2)
- IL1B (interleukin 1 beta)
- NDUFAF6 (NADH:ubiquinone oxidoreductase complex assembly factor 6)
- PALB2 (partner and localizer of BRCA2)
- PIK3CG (phosphatidylinositol-4,5-bisphosphate 3-kinase catalytic subunit gamma)
- RAD50 (RAD50 double strand break repair protein)
- TP53 (tumor protein p53)

Gene list: Hereditary primary Fanconi disease
